6-pyruvoyltetrahydropterin synthase activity
Macaca mulatta, Gene Ontology annotations

Catalysis of the reaction: 7,8-dihydroneopterin 3'-triphosphate = 6-pyruvoyl-5,6,7,8-tetrahydropterin + H+ + triphosphate.

Identifier: GO:0003874
Parent terms: is a carbon-oxygen lyase activity, acting on phosphates
Aspect: molecular function
Evidence codes: IBA biological aspect of ancestor; IEA electronic annotation

Genes annotated directly (1):
- PTS (6-pyruvoyltetrahydropterin synthase): enables, IBA; IEA
